peptidyl-threonine phosphorylation
Mus musculus, Gene Ontology annotations

The phosphorylation of peptidyl-threonine to form peptidyl-O-phospho-L-threonine.

Identifier: GO:0018107
Parent terms: is a protein phosphorylation
Child terms with annotated genes: peptidyl-threonine autophosphorylation (1)
Aspect: biological process
Evidence codes: IDA direct assay; IMP mutant phenotype; ISO sequence orthology; ISS sequence or structural similarity

Genes annotated directly (23):
- Acvr1b (activin A receptor, type 1B): involved in, IDA PMID:18039968; ISO
- Akt3 (Akt serine/threonine kinase 3): acts upstream of or within, ISO PMID:10092583
- Bcl2 (B cell leukemia/lymphoma 2): acts upstream of or within, IDA PMID:14660795
- Cad (carbamoyl-phosphate synthetase 2, aspartate transcarbamylase, and dihydroorotase): acts upstream of or within, ISO
- Cdk10 (cyclin dependent kinase 10): involved in, ISS; ISO
- Cdk5 (cyclin dependent kinase 5): acts upstream of or within, IDA PMID:18054859
- Clk1 (CDC-like kinase 1): acts upstream of or within, IDA PMID:1986248
- Grk2 (G protein-coupled receptor kinase 2): acts upstream of or within, IDA PMID:17544362
- Hipk3 (homeodomain interacting protein kinase 3): involved in, IDA PMID:11034606
- Map3k12 (mitogen-activated protein kinase kinase kinase 12): involved in, IDA PMID:7983011
- Mapk8 (mitogen-activated protein kinase 8): acts upstream of or within, IMP (occurs in fibroblast) PMID:14967141 | involved in, ISO
- Mtor (mechanistic target of rapamycin kinase): acts upstream of or within, IDA PMID:11707573
- Myo3a (myosin IIIA): acts upstream of or within, IDA PMID:21895655
- Myo3b (myosin IIIB): acts upstream of or within, IDA PMID:21895655
- Nlk (nemo like kinase): involved in, IDA PMID:17785444
- Pbk (PDZ binding kinase): acts upstream of or within, ISO PMID:10779557
- Prkaca (protein kinase, cAMP dependent, catalytic, alpha): acts upstream of or within, IDA PMID:7905001
- Prkdc (protein kinase, DNA activated, catalytic polypeptide): involved in, ISS; ISO
- Stk39 (serine/threonine kinase 39): involved in, ISO; ISS PMID:10980603
- Tbk1 (TANK-binding kinase 1): involved in, ISS; ISO
- Tnks (tankyrase, TRF1-interacting ankyrin-related ADP-ribose polymerase): acts upstream of or within, ISO PMID:17026964
- Ttk (Ttk protein kinase): acts upstream of or within, IDA PMID:1375325
- Umod (uromodulin): acts upstream of or within, IMP PMID:30007527

Genes annotated directly: involved in, ISO (11):
- Cdk5r1 (cyclin dependent kinase 5, regulatory subunit 1)
- Chek1 (checkpoint kinase 1)
- Stk11 (serine/threonine kinase 11)
- Mylk2 (myosin, light polypeptide kinase 2, skeletal muscle)
- Akt1 (Akt serine/threonine kinase 1)
- Cdk1 (cyclin dependent kinase 1)
- Map3k10 (mitogen-activated protein kinase kinase kinase 10)
- Hk1 (hexokinase 1)
- Lmtk2 (lemur tyrosine kinase 2)
- Sbk1 (SH3-binding kinase 1)
- Prkcd (protein kinase C, delta)

Further genes annotated to more specific terms (1):
Camk2a
